male germ-line stem cell asymmetric division (GO:0048133)
Mus musculus, miEAA, GO Annotations indirect mature

microRNAs (7):
- mmu-miR-19b-3p
- mmu-miR-301b-3p
- mmu-miR-466f-3p
- mmu-miR-466q
- mmu-miR-467f
- mmu-miR-541-5p
- mmu-miR-669c-3p
